positive regulation of T-helper cell differentiation
Homo sapiens, miEAA, miRPathDB GO Biological process mature

microRNAs (3):
hsa-miR-200a-3p, hsa-miR-200c-3p, hsa-miR-429
